Organism: Homo sapiens
Source: Enrichr library Rummagene signatures
Set type: gene sets mined from supplementary tables of open-access papers
Resource: https://rummagene.com/

Labelled down (9):
- ALG11 (ALG11 alpha-1,2-mannosyltransferase)
- APRT (adenine phosphoribosyltransferase)
- CDC25C (cell division cycle 25C)
- CDS1 (CDP-diacylglycerol synthase 1)
- MCM5 (minichromosome maintenance complex component 5)
- MPZL2 (myelin protein zero like 2)
- NUP210 (nucleoporin 210)
- SIRPA (signal regulatory protein alpha)
- TMEM123 (transmembrane protein 123)

Gene set: PMC3145766-pone.0022856.s007.xlsx-Down-reg-overrep-bp-BINGO-Unnamed 135
Study: PMC3145766
